Organism: Aspergillus nidulans FGSC A4
Source: Gene Ontology annotations
Aspect: biological process
Evidence codes: IEA electronic annotation

Genes annotated directly (1):
- cpcB (guanine nucleotide-binding protein subunit beta): involved in, IEA

GO term: negative regulation of p38MAPK cascade
Any process that stops, prevents or reduces the frequency, rate or extent of p38MAPK cascade.
Identifier: GO:1903753
Synonyms: down regulation of p38 cascade; down regulation of p38 MAPK cascade; down regulation of p38MAPK cascade; down-regulation of p38 cascade; down-regulation of p38 MAPK cascade; down-regulation of p38MAPK cascade
Parent terms: is a negative regulation of MAPK cascade; is a regulation of p38MAPK cascade
Regulates: negatively regulates p38MAPK cascade
